# antigen processing and presentation of peptide antigen via mhc class i

Organism: Homo sapiens
Source: Harmonizome dataset GO Biological Process Annotations 2015
Set type: biological process

The process in which an antigen-presenting cell expresses a peptide antigen on its cell surface in association with an MHC class I protein complex. Class I here refers to classical class I molecules. (Gene Ontology, GO_0002474)

Genes (104):
- ABCB5 (ATP binding cassette subfamily B member 5)
- ABCB9 (ATP binding cassette subfamily B member 9)
- ACE (angiotensin I converting enzyme)
- AZGP1 (alpha-2-glycoprotein 1, zinc-binding)
- B2M (beta-2-microglobulin)
- BCAP31 (B cell receptor associated protein 31)
- BLMH (bleomycin hydrolase)
- CALR (calreticulin)
- CANX (calnexin)
- CD207 (CD207 molecule)
- CD36 (CD36 molecule (CD36 blood group))
- CTSS (cathepsin S)
- CYBA (cytochrome b-245 alpha chain)
- CYBB (cytochrome b-245 beta chain)
- ERAP1 (endoplasmic reticulum aminopeptidase 1)
- ERAP2 (endoplasmic reticulum aminopeptidase 2)
- FCER1G (Fc epsilon receptor Ig)
- FCGR1A (Fc gamma receptor Ia)
- FCGR1BP (Fc gamma receptor Ib, pseudogene)
- HFE (homeostatic iron regulator)
- HLA-E (major histocompatibility complex, class I, E)
- HLA-F (major histocompatibility complex, class I, F)
- HLA-G (major histocompatibility complex, class I, G)
- IFI30 (IFI30 lysosomal thiol reductase)
- ITGAV (integrin subunit alpha V)
- ITGB5 (integrin subunit beta 5)
- LNPEP (leucyl and cystinyl aminopeptidase)
- MR1 (major histocompatibility complex, class I-related)
- NCF1 (neutrophil cytosolic factor 1)
- NCF2 (neutrophil cytosolic factor 2)
- NCF4 (neutrophil cytosolic factor 4)
- NPEPPS (aminopeptidase puromycin sensitive)
- PDIA3 (protein disulfide isomerase family A member 3)
- PSMA1 (proteasome 20S subunit alpha 1)
- PSMA2 (proteasome 20S subunit alpha 2)
- PSMA3 (proteasome 20S subunit alpha 3)
- PSMA4 (proteasome 20S subunit alpha 4)
- PSMA5 (proteasome 20S subunit alpha 5)
- PSMA6 (proteasome 20S subunit alpha 6)
- PSMA7 (proteasome 20S subunit alpha 7)
- PSMA8 (proteasome 20S subunit alpha 8)
- PSMB1 (proteasome 20S subunit beta 1)
- PSMB10 (proteasome 20S subunit beta 10)
- PSMB11 (proteasome subunit beta 11)
- PSMB2 (proteasome 20S subunit beta 2)
- PSMB3 (proteasome 20S subunit beta 3)
- PSMB4 (proteasome 20S subunit beta 4)
- PSMB5 (proteasome 20S subunit beta 5)
- PSMB6 (proteasome 20S subunit beta 6)
- PSMB7 (proteasome 20S subunit beta 7)
- PSMB8 (proteasome 20S subunit beta 8)
- PSMB9 (proteasome 20S subunit beta 9)
- PSMC1 (proteasome 26S subunit, ATPase 1)
- PSMC2 (proteasome 26S subunit, ATPase 2)
- PSMC3 (proteasome 26S subunit, ATPase 3)
- PSMC4 (proteasome 26S subunit, ATPase 4)
- PSMC5 (proteasome 26S subunit, ATPase 5)
- PSMC6 (proteasome 26S subunit, ATPase 6)
- PSMD1 (proteasome 26S subunit, non-ATPase 1)
- PSMD10 (proteasome 26S subunit, non-ATPase 10)
- PSMD11 (proteasome 26S subunit, non-ATPase 11)
- PSMD12 (proteasome 26S subunit, non-ATPase 12)
- PSMD13 (proteasome 26S subunit, non-ATPase 13)
- PSMD14 (proteasome 26S subunit, non-ATPase 14)
- PSMD2 (proteasome 26S subunit ubiquitin receptor, non-ATPase 2)
- PSMD3 (proteasome 26S subunit, non-ATPase 3)
- PSMD4 (proteasome 26S subunit ubiquitin receptor, non-ATPase 4)
- PSMD5 (proteasome 26S subunit, non-ATPase 5)
- PSMD6 (proteasome 26S subunit, non-ATPase 6)
- PSMD7 (proteasome 26S subunit, non-ATPase 7)
- PSMD8 (proteasome 26S subunit, non-ATPase 8)
- PSMD9 (proteasome 26S subunit, non-ATPase 9)
- PSME1 (proteasome activator subunit 1)
- PSME2 (proteasome activator subunit 2)
- PSME3 (proteasome activator subunit 3)
- PSME4 (proteasome activator subunit 4)
- PSMF1 (proteasome inhibitor subunit 1)
- RAET1E (retinoic acid early transcript 1E)
- RAET1G (retinoic acid early transcript 1G)
- RAET1L (retinoic acid early transcript 1L)
- RPS27A (ribosomal protein S27a)
- SAR1B (secretion associated Ras related GTPase 1B)
- SEC13 (SEC13 homolog, nuclear pore and COPII component)
- SEC23A (SEC23 homolog A, COPII component)
- SEC24A (SEC24 homolog A, COPII component)
- SEC24B (SEC24 homolog B, COPII component)
- SEC24C (SEC24 homolog C, COPII component)
- SEC24D (SEC24 homolog D, COPII component)
- SEC31A (SEC31 homolog A, COPII component)
- SEC61A1 (SEC61 translocon subunit alpha 1)
- SEC61A2 (SEC61 translocon subunit alpha 2)
- SEC61B (SEC61 translocon subunit beta)
- SEC61G (SEC61 translocon subunit gamma)
- TAP1 (transporter 1, ATP binding cassette subfamily B member)
- TAP2 (transporter 2, ATP binding cassette subfamily B member)
- TAPBP (TAP binding protein)
- TPP2 (tripeptidyl peptidase 2)
- UBA52 (ubiquitin A-52 residue ribosomal protein fusion product 1)
- UBB (ubiquitin B)
- UBC (ubiquitin C)
- UBE2A (ubiquitin conjugating enzyme E2 A)
- ULBP1 (UL16 binding protein 1)
- ULBP2 (UL16 binding protein 2)
- ULBP3 (UL16 binding protein 3)

Link: http://amigo.geneontology.org/amigo/term/GO:0002474
